Relations of Homo sapiens EIF2A in MSigDB transcription factor motif sets, through Pathway Commons

EIF2A has its expression controlled by MAZ; NF1; NFIL3; NRF1.